Organism: Homo sapiens
Source: Harmonizome dataset GO Biological Process Annotations 2015
Set type: biological process

Genes (265):
ACP1, ACP2, ACP3, ACP4, ACP5, ACP6, ACP7, ALPG, ALPI, ALPL, ALPP, APTX, ATP1A1, BCL2, BPGM, BPNT1, BPNT2, BTRC, CAMK2G, CDC14A, CDC14B, CDC25A, CDC25B, CDC25C, CDKN3,
CPPED1, CTDNEP1, CTDP1, CTDSP1, CTDSP2, CTDSPL, CTDSPL2, CTTNBP2NL, CYCS, DAPP1, DLG1, DLGAP5, DNAJC6, DUSP1, DUSP10, DUSP11, DUSP12, DUSP13B, DUSP14, DUSP15, DUSP16, DUSP18, DUSP19, DUSP2, DUSP21,
DUSP22, DUSP23, DUSP26, DUSP28, DUSP29, DUSP3, DUSP4, DUSP5, DUSP6, DUSP7, DUSP8, DUSP9, ENOPH1, EPHX2, EYA1, EYA2, EYA3, EYA4, FBP1, FBP2, FBXW11, FIG4, G6PC1, G6PC2, G6PC3,
ILKAP, IMPA1, IMPA2, INPP1, INPP4A, INPP4B, INPP5A, INPP5B, INPP5D, INPP5E, INPP5J, INPP5K, INPPL1, ITPK1, LCK, LHPP, LPIN1, LPIN2, LPIN3, MDP1, MINPP1, MTM1, MTMR1, MTMR10, MTMR11,
MTMR12, MTMR14, MTMR2, MTMR3, MTMR4, MTMR6, MTMR7, MTMR8, MTMR9, NANP, NCK1, NT5C, NT5C1A, NT5C2, NT5C3A, NT5C3B, NT5DC1, NT5DC2, NT5DC3, NT5DC4, NT5E, NT5M, NTPCR, NUDT16, OCRL,
PDP1, PDP2, PDXP, PFKFB1, PFKFB2, PFKFB3, PFKFB4, PGAM1, PGAM2, PGAM4, PGAM5, PGP, PHLPP1, PHLPP2, PHOSPHO1, PHOSPHO2, PHPT1, PLPP1, PLPP2, PLPP3, PLPP4, PLPP5, PLPPR2, PLPPR3, PLPPR4,
PNKP, PON1, PON3, PPA2, PPEF1, PPEF2, PPIP5K1, PPIP5K2, PPM1A, PPM1B, PPM1D, PPM1E, PPM1F, PPM1G, PPM1H, PPM1J, PPM1K, PPM1L, PPM1M, PPM1N, PPP1CA, PPP1CB, PPP1CC, PPP1R12A, PPP1R3B,
PPP1R3C, PPP1R3D, PPP2CA, PPP2CB, PPP2R1A, PPP2R2A, PPP2R3A, PPP2R5D, PPP3CA, PPP3CB, PPP3CC, PPP3R1, PPP4C, PPP4R1, PPP4R3A, PPP4R3B, PPP5C, PPP6C, PPTC7, PSPH, PTEN, PTP4A1, PTP4A2, PTP4A3, PTPDC1,
PTPMT1, PTPN1, PTPN11, PTPN12, PTPN13, PTPN14, PTPN18, PTPN2, PTPN20, PTPN21, PTPN22, PTPN23, PTPN3, PTPN4, PTPN5, PTPN6, PTPN7, PTPN9, PTPRA, PTPRB, PTPRC, PTPRD, PTPRE, PTPRF, PTPRG,
PTPRJ, PTPRK, PTPRM, PTPRN, PTPRN2, PTPRO, PTPRR, PTPRS, PTPRT, PTPRU, PTPRZ1, PXYLP1, RNGTT, RPAP2, RPRD1A, RPRD1B, SACM1L, SBF1, SBF2, SDHAF2, SGPP1, SGPP2, SSH1, SSH2, SSH3,
SSU72, STYX, STYXL1, STYXL2, SYNJ1, SYNJ2, THNSL2, THTPA, TIGAR, TIMM50, TNS2, TPTE, TPTE2, UBASH3B, UBLCP1

Gene list: dephosphorylation
The process of removing one or more phosphoric (ester or anhydride) residues from a molecule. (Gene Ontology, GO_0016311)
Link: http://amigo.geneontology.org/amigo/term/GO:0016311
